Organism: Homo sapiens
Source: Alliance of Genome Resources disease annotations
Evidence codes: IAGP association of genotype and phenotype

Associated genes (1):
- TMEM237 (transmembrane protein 237): implicated, IAGP

Disease: Joubert syndrome 14
A Joubert syndrome characterized by severe mental retardation, hypoplasia of the cerebellar vermis and molar tooth sign on brain imaging, hypotonia, abnormal breathing pattern in infancy, and dysmorphic facial features that has material basis in homozygous or compound heterozygous mutation in the TMEM237 gene on chromosome 2q33.
Identifier: DOID:0110983
Synonyms: JBTS14
Parent terms: is a Joubert syndrome; is a intellectual disability
